Organism: Mus musculus
Source: MSigDB 2026.2.Mm, Mammalian Phenotype Ontology

Members (33):
- Arhgap29 (Rho GTPase activating protein 29)
- Bmp7 (bone morphogenetic protein 7)
- Chuk (conserved helix-loop-helix ubiquitous kinase)
- Csnk2a1 (casein kinase 2, alpha 1 polypeptide)
- Cyp4f39 (cytochrome P450, family 4, subfamily f, polypeptide 39)
- Dkk1 (dickkopf WNT signaling pathway inhibitor 1)
- Dync2i2 (dynein 2 intermediate chain 2)
- Eda (ectodysplasin-A)
- En1 (engrailed 1)
- Fgf10 (fibroblast growth factor 10)
- Fgfr2 (fibroblast growth factor receptor 2)
- Fuz (fuzzy planar cell polarity protein)
- Gas1 (growth arrest specific 1)
- Gli3 (GLI-Kruppel family member GLI3)
- Gpr161 (G protein-coupled receptor 161)
- Grem1 (gremlin 1, DAN family BMP antagonist)
- Grhl3 (grainyhead like transcription factor 3)
- Hand2 (heart and neural crest derivatives expressed 2)
- Irf6 (interferon regulatory factor 6)
- Jag2 (jagged 2)
- Lrp4 (low density lipoprotein receptor-related protein 4)
- Lrp6 (low density lipoprotein receptor-related protein 6)
- Mycn (Mycn proto-oncogene, bHLH transcription factor)
- Ovol2 (ovo like zinc finger 2)
- Reck (reversion-inducing-cysteine-rich protein with kazal motifs)
- Ripk4 (receptor-interacting serine-threonine kinase 4)
- Rspo2 (R-spondin 2)
- Sfn (stratifin)
- Smad2 (SMAD family member 2)
- Sp8 (trans-acting transcription factor 8)
- Tbx3 (T-box 3)
- Tgfb3 (transforming growth factor, beta 3)
- Trp63 (transformation related protein 63)

Gene set: MP_ABNORMAL_ECTODERM_MORPHOLOGY
primary germ layer that is the outer of the embryo's three germ layers and gives rise to epidermis and neural tissue
Exact source: MP:0014139
